# JAK-STAT cascade (GO:0007259)

Organism: Drosophila melanogaster
Source: FlyEnrichr library GO Biological Process GeneRIF Predicted zscore
Set type: genes predicted for the term from their co-expression with genes already linked to it

Genes (15):
CG42637, Gyc76C, Hip14, Ire1, l(2)gd1, mbc, Nup98-96, pes, pins, PolG1, Rme-8, sl, SoYb, stc, Tak1
